Organism: Homo sapiens
Source: miEAA, GO Annotations indirect mature

microRNAs (14):
hsa-miR-7854-3p, hsa-miR-665, hsa-miR-3180-5p, hsa-miR-6730-5p, hsa-miR-488-3p, hsa-miR-5008-5p, hsa-miR-525-5p, hsa-miR-874-5p, hsa-miR-6851-5p, hsa-miR-1972, hsa-miR-5681a, hsa-miR-520a-5p, hsa-miR-98-5p, hsa-miR-3689d

microRNA set: dolichyl-phosphate-glucose-glycolipid alpha-glucosyltransferase activity (GO:0004583)
